Organism: Danio rerio
Source: FishEnrichr library GO Biological Process 2018
Set type: genes annotated to a Gene Ontology biological process

Genes (13):
areg, btc, cpne3, epgn, garem1, hbegfa, hbegfb, ptk2ab, ptk2ba, ptk2bb, si:ch211-167j9, src, tgfa

Set: ERBB signaling pathway (GO:0038127)
